# MYRF (myelin regulatory factor)

Organism: Homo sapiens
Source: ChEA3 tissue library, endocrine glands
Content: genes co-expressed with the factor in samples of this tissue

Co-expressed genes (299):
MRPL18, CUZD1, RP11-486G15.1, TRIM55, RGS22, OR2J3, FTH1P7, RANP1, CTD-3214H19.4, RPSAP61, RP11-115A15.2, RAET1K, ARF4P1, AP3S1, RPL13AP7, PRTN3, GAPDHP23, RP11-296O14.1, CTD-2501B8.5, MEIOC, RP11-79E3.1, SPINDOC, ACRV1, CXXC1P1, SGO1,
HSPA8P1, PHACTR2P1, RPL5P29, RP11-241F15.1, MRPL27, RP11-283C24.2, AHCTF1, RP11-53I6.1, POPDC3, RFC4, NBPF2P, FOXP3, RPS18P13, RPL4P1, FAS, RP11-241F15.7, RPS26P13, AEN, TOMM34, AC005682.6, GOLGA6L11P, RPL23AP6, RP11-269C4.1, PPP1R14BP3, RP4-575N6.2,
GAGE12F, GAGE12G, RP11-324J13.1, RP11-768G7.1, GAGE2A, RPS2P55, RPL38P4, NRG4, BARHL1, RP3-509I19.1, RPL17P50, RPL31P63, RP11-534L6.3, RP11-126O22.10, RP11-244N20.7, RP11-23F23.3, GAGE2E, NDUFB9P2, RP11-618N24.1, HMGB1P44, SINHCAFP2, RP11-346C16.4, RP11-259P6.3, RP11-107C16.2, EDDM3B,
RPL11P5, OR5AK1P, AC105399.2, TRAF6P1, RAC1P3, RPL17P1, TMEM240, MT2P1, PCMTD1P1, RP11-819M15.2, OR13G1, AC254788.1, HSPE1P1, DYNLL1P6, PTP4A1P4, HIGD1C, RP11-61G24.1, PGBD4P8, ATP5MGP5, GAGE13, CTD-2347I17.1, CPA2, YWHAEP7, RPS15AP38, RPF2P1,
RP11-323I15.3, RP11-256G5.1, RP11-512M8.5, ADO, SUB1P3, RP11-216N21.2, KB-1562D12.3, RPL23AP8, YRDC, MARCHF11, KCTD9P1, GAPDHP38, PGAM3P, RP11-190C22.1, LHX5, GCNA, RPL5P28, MT1B, SPAG4, RP11-157L10.1, CTC-260E6.9, ARPC3P2, MT1HL1, CTD-2014N11.1, RBMS1P1,
SOAT2, CTD-2265D6.2, MRPL32, RPL13AP3, PPIAP3, RPL5P24, RPL31P28, RP11-507K13.6, SPRR2A, LGALS7, SPRR2D, MT1H, KRTAP3-1, EIF3KP1, SRM, DUSP10, PKN2, CCDC43, RPL13P6, LRRC55, RP11-671E7.1, MAP1LC3C, CASP7, CCDC73, ACOT7,
RPL10AP2, ZBTB8OSP2, FAM220BP, RMND1, TRIAP1, AC072061.2, TIMM23, HPF1, FAM220CP, RP11-476M19.1, RPL23AP80, AC004556.1, ORMDL2, LDHAL6CP, TTC27, BRPF1, ARMC1, RP1-34B20.4, RPL31P33, RP3-415N12.1, AC092642.1, SLC39A5, AC009517.2, SLC25A3P1, RARS1,
ARHGAP42, RP11-448G4.2, NAT2, SAMD7, KLRC1, H3-5, SUV39H2, GAPDHP40, DPPA5, RP11-163G10.2, FLVCR1, NDUFAF4P3, CMC1, SNRPCP20, UQCRBP1, CTA-253N17.1, RPS27P27, CH17-13I23.3, CSNK1A1P1, DHX9P1, TRH, RP11-337A23.5, RPL18AP16, EFHB, RPL29P14,
FAM86C2P, EMBP1, ATP5MGP3, DCLRE1B, BP-21264C1.1, ELFN2, GAPDHP61, RP11-47I22.4, TPT1P9, ODAD2, RP11-177A2.5, GAGE1, NAP1L4P3, RANP5, MICAL2, RPL24P7, NETO1, RP11-460G11.2, BDKRB1, ACKR4, UBE2SP1, VILL, RAI14, PRSS53, PGAM4,
PPIAP32, RPL18AP8, MRPL17, ECT2L, CIP2A, AC009413.2, UBA52P5, CTB-162E12.1, RP11-448N11.2, RP11-299L17.1, DBIL5P2, TMOD3, SCGB2A1, AC010132.11, CRHR1, EEF1A1P30, RP11-297B17.2, RP11-255B23.1, RPL7P39, RPL17P43, FOXA3, PDCD11, GAPDHP63, HSPE1P18, ALDOAP1,
AP000797.2, RP11-764I5.1, PDE10A, HSPD1P5, DCTN4, MUC5AC, BCAS1, EGLN2, VPS72, RPL17P33, ICE1, NKX1-2, RP11-2G1.2, RP11-278C7.1, SMARCE1P1, IMPG1, RP11-543E8.2, RP11-259F16.3, GDF5, RP11-137N23.1, AC104978.1, GCN1, RP11-692N5.2, RP3-467N11.2, SPCS2P4,
CDCP1, MRTO4, CTD-2194F4.2, HMGA1, RP11-369G6.2, FDPSP3, RP11-463H24.1, PRDX2P4, RP11-430L17.1, HSPB1P1, RP11-175P13.3, RFX7, CTD-2022H16.3, PLCXD2, RP11-107F6.4, NHP2P1, SOD1P3, GSTA7P, RPS27L, RPS15AP16, EMC6, EI24P2, HMGA1P1, RP11-536C10.1
